MAP kinase tyrosine/serine/threonine phosphatase activity (GO:0017017)
Mus musculus, miEAA, GO Annotations indirect mature

microRNAs (29):
- mmu-let-7b-5p
- mmu-miR-101a-3p
- mmu-miR-1192
- mmu-miR-124-3p
- mmu-miR-129-5p
- mmu-miR-1298-5p
- mmu-miR-149-5p
- mmu-miR-185-5p
- mmu-miR-1942
- mmu-miR-1954
- mmu-miR-223-3p
- mmu-miR-296-3p
- mmu-miR-29b-3p
- mmu-miR-3082-5p
- mmu-miR-3095-3p
- mmu-miR-329-3p
- mmu-miR-335-3p
- mmu-miR-3473a
- mmu-miR-362-3p
- mmu-miR-450a-5p
- mmu-miR-466i-3p
- mmu-miR-494-3p
- mmu-miR-495-3p
- mmu-miR-5101
- mmu-miR-544-3p
- mmu-miR-702-3p
- mmu-miR-706
- mmu-miR-882
- mmu-miR-9-5p
